# cellular response to mineralocorticoid stimulus

Organism: Homo sapiens
Source: Harmonizome dataset GO Biological Process Annotations
Set type: biological process
Association: gene-biological process associations from curated gene annotations
Measurement: association by literature curation

Any process that results in a change in state or activity of a cell (in terms of movement, secretion, enzyme production, gene expression, etc.) as a result of a mineralocorticoid stimulus. Mineralocorticoids are hormonal C21 corticosteroids synthesized from cholesterol and characterized by their similarity to aldosterone. Mineralocorticoids act primarily on water and electrolyte balance. (Gene Ontology, GO_0071389)

Genes (2):
GPER1 EDN1

Link: http://amigo.geneontology.org/amigo/term/GO:0071389
